eye lesions
Mus musculus, Mouse Genome Informatics, Mammalian Phenotype annotations of single-gene genotypes

lesions on or around the eyes

Identifier: MP:0013146
Parent terms: is a abnormal eye morphology

Genes whose perturbation gives this phenotype (2):
- Vldlr (very low density lipoprotein receptor): Vldlr<m2Btlr>/Vldlr<m2Btlr>
- Elovl3 (ELOVL fatty acid elongase 3): Elovl3<burf>/Elovl3<burf>
